Organism: Homo sapiens
Source: DGIdb

Targets (8):
- TP53 (tumor protein p53): JAX-CKB
- FBXW7 (F-box and WD repeat domain containing 7): JAX-CKB
- ARID1A (AT-rich interaction domain 1A): JAX-CKB
- RB1 (RB transcriptional corepressor 1): JAX-CKB
- BRD4 (bromodomain containing 4): CIViC
- CD274 (CD274 molecule): JAX-CKB
- MYCN (MYCN proto-oncogene, bHLH transcription factor): CIViC
- KMT2A (lysine methyltransferase 2A): JAX-CKB

Compound: JQ1
